microRNA set: positive regulation of G protein-coupled receptor signaling pathway (GO:0045745)
Species: Mus musculus
Database: miEAA, GO Annotations indirect mature

microRNAs (47):
mmu-miR-106a-5p mmu-miR-1187 mmu-miR-124-3p mmu-miR-124-5p mmu-miR-1251-5p mmu-miR-135a-5p mmu-miR-136-5p mmu-miR-149-5p mmu-miR-15a-5p mmu-miR-16-5p mmu-miR-17-5p mmu-miR-1894-3p mmu-miR-19b-3p mmu-miR-200b-3p mmu-miR-20a-5p mmu-miR-223-3p mmu-miR-24-3p mmu-miR-26a-5p mmu-miR-297a-5p mmu-miR-30e-5p mmu-miR-324-3p mmu-miR-335-3p mmu-miR-339-3p mmu-miR-340-5p mmu-miR-342-3p
mmu-miR-34b-5p mmu-miR-382-5p mmu-miR-425-5p mmu-miR-466a-5p mmu-miR-466d-5p mmu-miR-466e-5p mmu-miR-466i-5p mmu-miR-466k mmu-miR-466l-5p mmu-miR-466m-3p mmu-miR-466n-3p mmu-miR-466o-3p mmu-miR-466p-5p mmu-miR-466q mmu-miR-500-3p mmu-miR-501-3p mmu-miR-5119 mmu-miR-539-5p mmu-miR-541-5p mmu-miR-758-3p mmu-miR-7b-5p mmu-miR-875-3p
